Organism: Saccharomyces cerevisiae S288C
Source: Gene Ontology annotations
Aspect: cellular component
Evidence codes: IBA biological aspect of ancestor; IDA direct assay; IEA electronic annotation; IMP mutant phenotype; ISS sequence or structural similarity; NAS non-traceable author statement

Genes annotated directly (86):
- AFB1 (Afb1p): located in, IDA PMID:10383953
- AGA1 (Aga1p): located in, IDA PMID:2072914; IDA PMID:7957044
- AGA2 (Aga2p): located in, IDA PMID:1756718; IEA
- ATH1 (alpha,alpha-trehalase ATH1): is active in, IBA | located in, IDA PMID:15128531
- BAR1 (aspartyl protease BAR1): is active in, IBA | located in, IDA PMID:10438739
- BGL2 (glucan 1,3-beta-glucosidase): is active in, IBA | located in, IDA PMID:2509432; IDA PMID:9748433; IEA
- CCW12 (Ccw12p): is active in, IDA PMID:10383953
- CCW14 (Ccw14p): located in, IDA PMID:15781460; IDA PMID:9079899; IDA PMID:9301021
- CCW22 (pseudo): located in, IDA PMID:10383953
- CIS3 (Cis3p): is active in, IBA | located in, IDA PMID:10438739; IDA PMID:15781460; IEA
- CRH1 (transglycosylase): is active in, IBA | located in, IDA PMID:10757808; IDA PMID:15781460; IEA
- CRR1 (putative glycosylase): is active in, IBA | located in, IEA
- CTS1 (chitinase): located in, IDA PMID:11747810; IDA PMID:1918080
- CWP1 (Cwp1p): is active in, IBA | located in, IDA PMID:15781460; IDA PMID:9335273
- CWP2 (Cwp2p): located in, IDA PMID:11956747
- DAN1 (Dan1p): is active in, IBA | located in, IDA PMID:10322008
- DAN4 (Dan4p): is active in, IBA | located in, IDA PMID:10383953
- DIA3 (putative acid phosphatase DIA3): located in, IDA PMID:11935221
- DSE2 (Dse2p): located in, IDA PMID:11309124
- DSE4 (endo-1,3(4)-beta-glucanase): is active in, IBA | located in, IDA PMID:11935221
- ECM33 (Ecm33p): located in, IDA PMID:15781460; IEA
- EGT2 (Egt2p): located in, IDA PMID:10383953
- EXG1 (glucan 1,3-beta-glucosidase): located in, IDA PMID:9748433; IEA
- EXG2 (glucan exo-1,3-beta-glucosidase): located in, IDA PMID:7875558
- FIG1 (Fig1p): located in, IDA PMID:9456310
- FIG2 (Fig2p): located in, IDA PMID:11027318; IDA PMID:9456310
- FIT1 (Fit1p): located in, IDA PMID:10383953
- FIT2 (Fit2p): located in, IDA PMID:10383953; IEA
- FIT3 (Fit3p): located in, IDA PMID:10383953
- FKS1 (1,3-beta-D-glucan synthase): located in, NAS PMID:8602515
- FLO1 (flocculin FLO1): located in, IDA PMID:11956747; IDA PMID:9483793
- FLO10 (Flo10p): located in, ISS PMID:7502576
- FLO5 (flocculin FLO5): located in, IDA PMID:9483793
- FLO9 (flocculin FLO9): located in, ISS PMID:7502576
- GAS1 (1,3-beta-glucanosyltransferase GAS1): is active in, IBA | located in, IDA PMID:15781460; IDA PMID:19793924; IEA
- GAS3 (putative 1,3-beta-glucanosyltransferase): is active in, IBA | located in, IDA PMID:10383953; IDA PMID:15781460; IEA
- GAS4 (1,3-beta-glucanosyltransferase): is active in, IBA | located in, IDA PMID:10383953; IEA
- GAS5 (1,3-beta-glucanosyltransferase): is active in, IBA | located in, IDA PMID:10383953; IDA PMID:15781460; IEA
- HPF1 (mannoprotein): is active in, IBA | located in, IDA PMID:11748726
- HSP150 (heat shock protein HSP150): is active in, IBA | located in, IDA PMID:10209754; IDA PMID:15781460; IDA PMID:9192695; IEA
- JSN1 (Jsn1p): located in, IDA PMID:23222640
- KRE1 (Kre1p): located in, IDA PMID:11956747
- MCD4 (mannose-ethanolamine phosphotransferase MCD4): located in, IDA PMID:12023081
- MKC7 (aspartyl protease): is active in, IBA | located in, IDA PMID:10383953
- NCW2 (Ncw2p): located in, IDA PMID:10383953
- NFG1 (Nfg1p): located in, IDA PMID:10383953
- PAU24 (seripauperin PAU24): is active in, IBA | located in, ISS PMID:11292809
- PHO5 (acid phosphatase PHO5): located in, IDA PMID:3537693
- PIR1 (beta-1,3-glucan linked protein): is active in, IBA | located in, IDA PMID:15781460; IDA PMID:9192695; IEA
- PIR3 (beta-1,3-glucan linked protein): is active in, IBA | located in, IDA PMID:15781460; IDA PMID:9192695; IEA
- PIR5 (beta-1,3-glucan linked protein): is active in, IBA | located in, IEA
- PLB2 (lysophospholipase): located in, IDA PMID:10383953; IDA PMID:15781460
- PRY3 (Pry3p): located in, IDA PMID:10383953; IDA PMID:15781460; IDA PMID:32554483
- PST1 (Pst1p): located in, IDA PMID:10383953; IDA PMID:15583168; IEA
- RHO1 (Rho family GTPase RHO1): located in, NAS PMID:8602515
- RNY1 (ribonuclease T2): is active in, IDA PMID:40294649
- SAG1 (Sag1p): located in, IDA PMID:10383953
- SCW10 (putative family 17 glucosidase): is active in, IBA | located in, IDA PMID:15781460; IDA PMID:9748433; IEA
- SCW11 (putative glucan endo-1,3-beta-D-glucosidase): is active in, IBA | located in, IDA PMID:9748433; IEA
- SCW4 (putative family 17 glucosidase): is active in, IBA | located in, IDA PMID:15781460; IDA PMID:9748433; IEA
- SED1 (Sed1p): is active in, IBA | located in, IDA PMID:9613572
- SIM1 (putative glucosidase SIM1): is active in, IBA | located in, IDA PMID:11958935
- SPI1 (Spi1p): is active in, IBA | located in, IDA PMID:9613572
- SPO19 (Spo19p): located in, IDA PMID:10383953
- SPR1 (glucan 1,3-beta-glucosidase): located in, IMP PMID:8419289; IEA
- SPR2 (Spr2p): located in, IDA PMID:10383953
- SPS2 (Sps2p): located in, IDA PMID:10383953
- SRL1 (Srl1p): located in, IDA PMID:11935221
- SSA1 (Hsp70 family ATPase SSA1): located in, IDA PMID:8755907; IEA
- SSA2 (Hsp70 family chaperone SSA2): located in, IDA PMID:8755907; IEA
- SUN4 (putative glucosidase SUN4): is active in, IBA | located in, IDA PMID:11958935
- SVS1 (Svs1p): located in, IDA PMID:11935221
- TDH1 (glyceraldehyde-3-phosphate dehydrogenase (phosphorylating) TDH1): located in, IDA PMID:11158358; IEA
- TDH2 (glyceraldehyde-3-phosphate dehydrogenase (phosphorylating) TDH2): located in, IDA PMID:11158358; IEA
- TDH3 (glyceraldehyde-3-phosphate dehydrogenase (phosphorylating) TDH3): located in, IDA PMID:11158358; IEA
- TIP1 (putative lipase): is active in, IBA | located in, IDA PMID:10216230; IDA PMID:15781460
- TIR1 (GPI-anchored mannoprotein): is active in, IDA PMID:15781460; IDA PMID:8733242; IBA
- TIR3 (Tir3p): is active in, IBA | located in, IDA PMID:10383953
- TIR4 (Tir4p): is active in, IBA | located in, IDA PMID:10383953
- TOH1 (Toh1p): is active in, IBA | located in, IDA PMID:10383953
- TOS1 (Tos1p): is active in, IBA | located in, IDA PMID:11935221; IDA PMID:15781460
- TOS6 (Tos6p): located in, IDA PMID:10383953
- UTR2 (chitin transglycosylase UTR2): is active in, IBA | located in, IDA PMID:10383953; IDA PMID:15781460; IEA
- YNL190W (uncharacterized protein): located in, IDA PMID:10383953
- YPS6 (aspartyl protease): is active in, IBA | located in, IDA PMID:10383953
- ZPS1 (Zps1p): is active in, IBA | located in, IDA PMID:11935221; IEA

Genes annotated directly: is active in, IBA (30):
PAU21, PAU1, PAU8, PAU10, PAU3, PAU13, PAU19, PAU11, PAU5, PAU2, TIR2, ACF2, PAU12, YPS7, PAU17, PAU15, PAU18, PAU4, PAU20, YPS1, PAU22, PAU16, PAU9, UTH1, PAU23,
PAU6, GAS2, YPS3, NCA3, PAU14

Complexes and other annotated entities (1):
- 1,3-beta-D-glucan synthase complex, FKS1-RHO1 variant: located in, NAS PMID:8602515

Further genes annotated to more specific terms (18):
BUD4 CDC10 CDC11 CDC12 CDC3 LDS1 LDS2 NBA1 NIS1 RAX1 RAX2 RGA1 RRT12 RRT8 SHS1 SPR28 SPR3 SSP2

GO term: fungal-type cell wall
A rigid yet dynamic structure surrounding the plasma membrane that affords protection from stresses and contributes to cell morphogenesis, consisting of extensively cross-linked glycoproteins and carbohydrates. The glycoproteins may be modified with N- or O-linked carbohydrates, or glycosylphosphatidylinositol (GPI) anchors; the polysaccharides are primarily branched glucans, including beta-linked and alpha-linked glucans, and may also include chitin and other carbohydrate polymers, but not cellulose or pectin. Enzymes involved in cell wall biosynthesis are also found in the cell wall. Note that some forms of fungi develop a capsule outside of the cell wall under certain circumstances; this is considered a separate structure.
Identifier: GO:0009277
Parent terms: is a cell wall
Child terms with annotated genes: ascospore wall (14); cellular bud scar (14); cellular birth scar (2)
